regulation of viral life cycle
Homo sapiens, miEAA, miRPathDB GO Biological process mature

microRNAs (8):
hsa-miR-16-1-3p hsa-miR-181a-5p hsa-miR-146a-5p hsa-miR-203a-3p hsa-miR-17-5p hsa-miR-26a-5p hsa-miR-1-3p hsa-miR-15a-5p
